Yaba monkey tumor virus 71R
Homo sapiens, Enrichr library Virus-Host PPI P-HIPSTer 2020

Set type: human proteins that interact, or are predicted to interact, with a virus or viral protein
Resource: http://phipster.org/

Genes (32):
BRCA1 CDK2 CUL3 ELAVL1 ESR1 FN1 HSPA4 NPM1 POLR2B POLR2J POLR2J2 POLR3A RAD23B RB1 RBL1 RBL2 SMC1B SQSTM1 SRC STAT1 SUMO2 SYNC UBC UBD VCAM1
VCP YWHAB YWHAE YWHAG YWHAH YWHAQ YWHAZ
